Organism: Mus musculus
Source: TFLink, small- and large-scale evidence (part 1 of 4)

Targets (12245):
Spryd4, Pcdh1, Lipa, Akap7, Tsfm, Nup35, Foxe1, Vps54, Ttc23, Nsun5, Pdgfd, Tent4b, Kif5c, Magix, Eif3j2, Herc2, Intu, Nkx1-1, Rps6ka5, Cdca7l, Strn4, Lypd4, Ttc39d, Homer2, Ncoa6,
Lama1, Lrrc14, Pold3, Ddhd1, Ccsap, Unc45b, Nfkb2, Ptgr3, Uxs1, Panx2, Wdr82, Baz1a, Nf2, Rnaseh2a, Sf3b1, Trmt2b, Lrrc51, Arpp21, Ebf3, Zfp715, Il1rapl2, Galnt10, Daglb, Ralgapb, Cdh24,
Edil3, Mtarc1, Cds1, Paf1, Mfsd11, Exosc3, Morn5, Irx6, Rab10, Mllt3, Smc5, Sra1, Upk3a, Llgl1, Tor2a, Ankef1, Rnf38, Slc7a11, Grm2, Fam234b, Arhgef12, Tanc2, Zfp329, Krt7, Bdnf,
Alox5, Mettl13, A130057D12Rik, Cdc42ep1, Arhgdig, Glcci1, Nme3, Zfp959, Tsc22d3, Nhs, Hacd4, Ndufaf6, Abcc12, Atp8a2, Zfp251, Zfp598, Cnbd2, Rnf13, Chd1l, Gm27029, Rbpjl, Rhoq, Sack1f, Mark1, Nelfcd,
Ergic2, Gale, Rasgef1a, Cyba, Neurl4, Gsg1, Snn, Dele1, Poglut2, Fndc4, Wars1, Fbxo36, Stat5b, Synpr, Ran, Dkk3, Map2k4, Alk, Loxl1, Acp1, Iqcg, Zscan22, Tmem120b, Gm10308, Tpr,
Rb1cc1, Dip2b, Pip4k2c, Gstz1, Cdk14, Abo, Rpia, Pcsk2, Gulp1, Ccdc68, Ubqln4, Tln1, Srsf12, Tango2, Sec22c, Uck2, Pikfyve, Rnpc3, Rit1, Dmbx1, Rilpl1, Jag2, Tyw3, Tnfaip1, Duoxa1,
Otop2, Ahcy, Prr29, Vav3, Sema5b, Laptm5, Pdgfra, Nkapd1, Kazald1, Stag3, Gda, Rbmx, Tmtc4, Lsm12, Txnl1, Golph3, Prelid1, Msi2, Gm15446, Efhb, Rgma, Slc24a4, Taok1, Srsf3, Olfm1,
Stard3nl, Otud6b, Zfhx3, Npl, Camk2a, Thbs4, Phf3, Naga, Cdc37, Col4a5, Cdhr4, Cotl1, Mreg, B3galnt2, Mrps18a, Slc38a1, Gm49486, Map4k5, Smc2, Serf2, Wipf3, Tet3, Nsmf, Tmem120a, Mdk,
Gm26620, Ncf1, Zfp942, Nol12, Ccdc184, Smdt1, Birc3, Hoxc9, Pabpc1, Rasip1, Oaz2, Fam98c, Tspan12, Lrrc10b, Pttg1, Snx7, Phf24, Neurl2, Rhof, Praf2, Sidt1, Stx4a, Kif19a, Ccin, Vps26c,
Gsdma3, Sec11a, Asnsd1, Rasa2, Rgs16, Fam110a, Ogg1, Dlx4, Fam168a, Snrnp40, Bach2, Sel1l3, Bmp8a, Lnpep, Impdh2, Ssr4, Rsl1d1, Osbpl10, Cd38, Drd2, Calcr, Sds, Tjp3, Csad, Atp5f1d,
Ube2fb, Rab8a, Smc1b, Dipk1c, Edem1, Slc19a3, Grpel1, Plcb2, Prdm15, Sdf4, Itgb4, Flacc1, Hnrnpa1, Api5, Erbb3, Gm2237, Lamc3, Slc33a1, Elmo3, Map3k10, Or13j1, Ptpra, Syngr4, Mst1r, Cers2,
Thtpa, Chaf1a, Stk16, Brf1, Zfp384, Nos2, Mrpl53, Prmt6, Sfmbt2, Hsf5, Pdlim3, Lep, Rchy1, Pcbp2, Zfp217, Fdps, Stim1, Klhl21, Snx10, Itga2, Swsap1, Sh3pxd2b, Pde4d, Mrpl10, Msmo1,
Wnt9b, Plekha7, Rad54b, Mapkbp1, Cuta, Tmem38a, Prob1, Ahnak, Nup205, Arhgef10l, Emilin1, Pgs1, Arhgap25, Rbm39, Uchl3, Rnf113a1, Gas1, Gm20517, Ago1, Hivep3, Zdhhc14, Rxfp4, Pla2g4b, Rmdn1, Map9,
Acads, Lepr, Metap2, Kcnk4, Tmem220, Smco2, Gprasp2, Lmbrd2, Fnip2, Nxph4, Tmem87a, Nek11, Nbl1, Plcg1, Rnf7l, Adam9, Disc1, Jpt1, Cacnb3, Popdc1, Zcchc10, Prkn, Ggact, Lrat, Adamtsl1,
Chchd2, Tmx4, Dnai2, Ncbp1, Tusc3, Pop7, Cpsf4l, Nkx2-1, Mamld1, Terf1, Tma7, Abhd17a, H2bc7, Srcin1, Draxin, Akap1, Atg10, Slc44a3, Myh9, Hipk2, Nrp1, Ndufv1, Msn, Eno2, Sntg2,
Pitx2, Kif26a, Mphosph8, Fcsk, Dhcr24, Guk1, Cnot9, Selenok, Comtd1, Arl6ip6, Gstp1, Naxd, Tmem260, Lmna, Bpifb4, Zgpat, Fnbp1, Best1, Dusp11, Gnl3, Mchr1, Slc22a14, Rpl29, Snx12, Ccdc88a,
Zfp791, Gata2, Yap1, Prex2, Cgas, Iqcc, Kbtbd3, Oprd1, Chd4, Trmt10c, Cmtr1, Tdrd6, Kcnc2, Cep350, Fam120a, Adgrg1, Hbq1b, Csde1, Rpgrip1l, Slc35h1, Derl3, Slc7a3, Styx, Gskip, Prex1,
Foxr1, Rpgr, Rufy1, Mospd2, Sigmar1, Esco1, Ntn3, Rhoh, Nrdc, Gphn, Trmt2a, Idh3g, Efhc1, Pank2, Nr1h3, Stx5a, Cln8, Cd34, Ehd2, Tspan33, Dctd, Cntln, Twf1, Dnaja2, Dnai4,
Rgs22, Prpsap1, Cplx1, Sgk3, Il18r1, Grhl1, Tuft1, Taf12, Tarbp2, Yrdc, Ece2, Iqsec2, Pcsk9, Bsnd, Vps37a, Ccdc62, Ube2e3, Cdadc1, Mical2, Dnhd1, Sncaip, Sim1, Sp100, Vkorc1l1, Kcnh5,
Hmgb2, Olfml2b, Ttyh1, Mus81, Recql5, Camkk1, Kif3b, Slco5a1, Zfp747l1, Serinc1, Cacna2d2, Tsr1, Fan1, Mef2d, Dgcr8, Ercc4, Wnt7a, Sec31b, Sfxn5, Timm10b, Cbx7, Arl2bp, Atad2, Gm9955, Lrrc7,
Ift57, Fscn2, Rpl5, Wipf2, Ube2o, Ino80, Ltbp2, St8sia3, Chn2, Kantr, Fkbp2, Dnlz, Kcnk12, Pars2, Apobec2, Vsx2, Eif5b, Gm26965, Hic1, Srsf10, Hpd, Ankrd12, Lhfpl7, Strada, Ndufc2,
Cox11, Asf1a, Fxyd1, Nagpa, Abca3, Kcnb1, Snapc3, Acad9, Haus2, Ezr, Pmp22, Ston1, Hagh, Vta1, Mlh1, Ccnk, Cpt2, Hdgfl1, Usp8, Tsc22d1, Mbd5, Srpk2, Farp2, Mt3, Csdc2,
Cpsf2, Tnk1, Dlc1, Zkscan5, Kdm7a, Tbc1d2, Ppig, Fasl, Nxf1, Mtg1, Lrba, Golt1b, Lgals1, Hps5, Larp4, Zfp408, Mtx3, Pgr15l, Heatr5b, Mettl5, Prkdc, Psmd13, Cited1, Cdk4, Dclre1b,
Naa60, Klk6, Nrxn1, Csnk1d, Sinhcaf, Cabp2, H60b, Pear1, Gas2l3, Rdx, Grem2, Fhl3, Pals1, Adamts2, Pnma8b, Map6, Snx19, Khdc4, Cdh23, Bsn, Cntnap1, Tmem217, Frs3, Alkbh6, Nfrkb,
Wscd2, Rhd, Cep57l1, Parp9, Ccdc57, Zfpm1, Traf7, Lrig3, Nrxn3, Aldh9a1, Cfap97d1, Jade1, Scaf8, Cd68, Pusl1, Zfhx2, Eeig2, Cimap1d, Agrn, Tns3, Baiap2l1, Msto1, Pard6g, Abcb7, Wac,
Meis2, Rhov, Zfp639, E130114P18Rik, Anxa3, Mydgf, Bdh1, Lonrf2, Stip1, Slc30a4, Kitl, Rpf2, Cers4, Park7, Gen1, Sbk1, Clk3, Sgsm1, Cemip, Luc7l, Lat2, Ccdc167, Atoh8, Marchf1, Sowahc,
Tmem201, Adnp2, Arhgdib, Rapgef3, Gm10722, Thra, Zbtb10, Ndufb7, Hsf2, Irf2bp2, Kat7, Mtnap1, Cdc42bpb, Xylt1, Phip, Commd5, Akap9, Prpf38a, Shisa5, Tstd2, Brca2, Dpp10, Gpatch2, Bloc1s2, Fhod1,
Nrg2, Pbrm1, Mlph, Tekt5, Fbxo3, Rpl27a, Gm527, Gm826, Tor3a, Mon1b, Prune2, Mllt11, Tppp, Galr2, Trp53i11, Gstm5, Rps19, Zc3hav1l, Cfap100, Thyn1, Ankrd44, Sfrp4, Ctdspl, Wwtr1, Trip12,
Alg10, Tmem216, Fcgr3, A730071L15Rik, Ano5, Arhgdia, Arhgap23, Ddhd2, Cct6b, Pdzd4, Arhgef39, Haus7, Mtmr10, Cetn4, Chrna1, Flt3l, Ascc1, Nav1, Eno1, Tdrd5, Hopx, Fbn2, Tshz3, Gatd1, Cars1,
Tigar, Cdk11b, Ate1, BC016579, Trav6-3, Rnf26rt, Casd1, Setd3, Terb1, Gm28308, Carinh, Pgd, Mov10l1, Inpp5a, Mtus1, Slc7a15, Duxf4, H2-Oa, Ttll1, Lrrc34, Ywhab, Fam13b, Insr, Cdc20, Qrsl1,
Ankra2, Rab5b, Ptk2, Cdh5, Castor2, Abcb4, Dsg2, Fndc11, Clk2, Guca1b, Zfp9, Nol6, Lipt1, Spty2d1, Arf6, Taf6l, Ubtd2, Ifngr2, Fos, Trim59, Pcgf3, Adarb1, Tstd1, Cd27, Dag1,
Grm3, Rab5c, Arv1, Clcf1, Fam217b, Cdc50a, Sp9, Nup88, Gdnf, Ube2l6, Prpf40b, Itm2b, Rnf19b, Ctnnbl1, Tbxa2r, Drd4, Rad9b, Cryzl1, Zbtb9, Ehd4, Asb3, Tasp1, Teddm2, AK157302, Foxk1,
Auh, Pbx4, Rbm14, Dmrt2, Gm20696, Kdm4d, En2, Ilrun, Snx9, Niban1, Lpcat2, Rpusd4, Ift20, Ppa2, Ints14, Tlcd3b, Ubxn6, Ttc41, Mrps23, Skic2, Actr2, Cldn12, Aspscr1, Aanat, Cchcr1,
Klhdc8b, Ptk2b, Fbxl6, Ptpn13, Skp2, Deup1, Abcb10, Map1lc3a, Gjc1, Med19, Itpa, Eefsec, Slc22a4, Wdsub1, Ptchd3, Csnk2a1, Tk1, Pkd2, Lrrk2, Cemip2, Celsr1, Tmem131l, Palb2, Zfp958, Chst10,
Nrsn2, Aaas, Scrt1, Rimkla, Ttc28, Snx1, Cadps2, Adamts19, Gtf3c1, Tmem117, Per3, A430033K04Rik, Npffr1, Zfp90, Ckap2, Rnf122, Panx3, Stxbp4, Tcaim, Nusap1, Ppp2r2a, Rpusd1, Gclc, Kif11, Tmem234,
Fbxo39, Ints11, Lrrfip1, Galnt17, Zbtb45, Diaph3, Serp2, Fgf13, Frs2, Arfip2, Flcn, Bmper, Omp, Aldh2, Top6bl, Emid1, Itgb3bp, Ubac2, Tmem205, Taf4, Sema7a, Aff4, Fgfr1op2, Gpsm1, Sncb,
Runx3, Mapk8ip2, Msh2, Lgi2, Nol4l, Pdia5, Leng9, Fgf4, Thnsl2, Mybl2, Sdc1, Ly75, Ankrd39, Nubp2, Paqr7, Gpc2, Tle1, Ost4, Gpatch2l, Ldhal6b, Plppr3, Mei1, Edc3, Ccl1, Acp6,
Zfp617, Lhx2, Mmp9, Them4, C1qtnf2, Ube2g2, Agap3, Vps45, Vdr, Nod1, Cacng1, Mc1r, Pbld2, Mrps5, Cebpb, Ttc7b, Zfp488, Pik3r1, Chchd4, Rasa3, Lmo7, Asb10, Galnt15, Lrrc9, Tmem128,
Zfp185, Nxt2, Ybx3, Psrc1, Ttc21a, Zbtb26, Tcirg1, Zfp60, Sox4, Tmem19, Sppl3, Ikzf4, Gpr165, Dna2, Mtmr14, Ciapin1, Bcdin3d, Fdxacb1, Hook3, Me3, Grina, Gamt, Ccnb1ip1, Arpc3, Lbhd1,
Nags, Bltp3b, Grep1, Wdr25, Zwint, B3gat2, Uap1l1, Ttbk2, Abhd5, Sh2b2, Nop53, Tjap1, Nos3, Cep76, Fam221a, Ddx42, Gna13, Zbtb35, Cacng3, Slc38a11, Ncln, Slc5a8, Asz1, Trim46, Niban2,
Zdbf2, Adk, Slc35b3, Lpcat4, Spaca4, Clspn, Lancl3, Rab5if, Pla2r1, Sox5, Ormdl2, Tas1r1, Ddx25, Nmt1, Ecd, Mdn1, Btbd2, Pmvk, Per1, Nup210, Chka, Chd5, Zdhhc3, Trnt1, Tmem126b,
Dscc1, Foxm1, Bag2, Smo, Zmat5, Plekhh3, Mpp7, Cacna1s, Dctn5, Rassf8, Asphd1, Rpl22l1, Mettl21a, Mvb12b, Them6, Papss1, Grid2ip, Ndufa5, Cuedc1, Kctd2, Tmem177, Sdf2l1, Got1, Ptpn4, Zfp46,
Ppil1, Vegfc, Dnajc12, Ikzf5, Slc35d1, Pinlyp, Pabir2, Glis2, 6430548M08Rik, Mis18a, Fgfr1, Pheta1, Celf3, Tecr, Itgbl1, Foxj1, Kcnq2, Plk5, Zfp938, Cbarp, Hs3st5, Gucy2c, Ydjc, Vamp8, Smad4,
Mrps34, Col22a1, C1galt1, Ccpg1, Nt5dc1, Mn1, Tle5, Pitx3, Mthfsl, Ctf2, Mtr, Rfxap, Cop1, Stk24, Gm5468, Inpp5e, Pla2g6, Golim4, Necap2, Zfp800, Tox, Chst9, Zmym1, Polm, Rab14,
Ppp2r2c, Wnt7b, Irx1, Mideas, Cenpc1, Rnasek, Vasn, Commd3, Cenpp, Atp6v1h, Sh3pxd2a, Zfp316, Vat1l, Ddb1, Cycs, Otos, Lrig1, Entpd2, Adat3, Elk3, Rap1a, Smg7, Synj1, Ak6, Man2b1,
Acsl1, Ndufc1, Hfe, Cenpo, Slc25a12, Dok5, Polr2i, Sypl2, Cdk9, Tcof1, Bcl10, Rbck1, Zzef1, Cdk5rap3, Htra1, Chp2, Pex1, Ccdc40, Anapc13, Ptpn20, Tbccd1, Ggh, Plscr3, Sema6b, Nanp,
Mib1, Fastkd5, Slc45a3, Nrg3, Tle3, Atp5mk, Pramel1, Msh4, B4galnt2, Sap25, Elovl4, Gucy2e, Rab15, Ppp3r2, Hsf2bp, Hsd17b4, Trib1, Morc2b, Plekha1, Ndufb10, Erh, Pspc1, Dock9, Slc25a15, Etv1,
Crbn, Ostm1, Polr3f, Pde4a, Baiap2, Flii, Ift140, Tubb5, Fam241a, Ttn, Tanc1, Numb, Uhmk1, Adcyap1r1, Oprk1, Kctd19, AI854703, Lrrc1, Dgkg, Ythdc1, Prdx2, Extl2, Rbbp5, Mmp28, Smagp,
Limch1, Rps27, Aamdc, Gal3st4, Hacd1, Gnai3, Rgs9, Ltbr, Mier1, Rnaseh1, Akap13, Il34, Marchf2, Camsap2, Hlx, Dpep2, Naa50, Slc49a3, Tm7sf3, Dtd2, Fut2b, Glod4, Cdkn3, Klhl36, Jam2,
B4galnt3, Traf3ip3, Cacna1b, Dzip1l, Kcnq3, Gm6871, Cdc42ep3, Sh2d7, Smim33, Hoxa6, Tipin, Mitf, Deaf1, Erap1, Ahsg, Stag2, Racgap1, Ola1, Atrn, Crebl2, Kat8, Arhgap27, Rem1, Taf3, Btbd9,
Arid4a, Septin2, Mmachc, Tle2, Vps28, Yme1l1, Odf2l, Sipa1, Cars2, Src, Ranbp6, Samd8, Tmem106b, Lbr, Akap10, Pten, Arf1, Gm49948, Ndc1, Nosip, Smim5, Epas1, Nudt6, Srsf1, Tert,
Vmn1r4, Zfp872, Pcyox1l, Plekhm2, Coq8b, Snrpa, Sgo2, Slc25a29, Irgq, Mcm6, Cav1, Rab26, H2-DMb2, Aph1b, Ebna1bp2, Polr2m, Lsm8, Adpgk, Runx2, Pld5, Socs5, Lhx6, Hmgb1, Ubxn1, Ppp2r5a,
Prdx3, Zcchc3, D1Pas1, G6pc3, Sec14l1, Znrf1, Eloc, Adck5, Irx5, Slc25a1, Tmf1, Mtf2, Neu1, 4930544D05Rik, Nr6a1, Eif1a, Zmynd15, Pax6, Rpl14, Faap100, Marveld1, Lbx2, Fbxw7, Ckm, Epn2,
Coa7, Scx, Ush1c, Eeig1, Trim50, Galnt13, Faah, Mboat1, Nek9, Nr4a1, Ythdf3, Slc18b1, Nrxn2, Uckl1, Rbpj, Homer3, Bicdl1, Steap1, Ccp110, Pld2, Stox1, Slc48a1, Met, Bambi, Col4a2,
Sstr3, Ranbp10, Myl10, Slc37a1, Slc13a5, Bglap3, Rassf7, Ogfr, Fkbp14, Urgcp, Txndc9, Dcaf5, Epop, Bet1l, Nwd1, Gtf2h2, Glul, Gm2a, Fam53c, Slc25a26, Spink2, Armh1, Mgst3, Eif4ebp1, Tbck,
Rnd1, Fbxw5, Ttll6, Ppp2r2b, Tyw5, Clba1, Snap25, Cap1, Sptbn4, Srpx, Rasgrp2, Pknox1, Boll, Rrm2b, Fstl4, Dsel, Gm21974, Lrch1, Kifc3, Ntn5, Tedc2, Zfp746, Usp12, Utp14a, Tmem268,
Dlat, Egfem1, Sapcd1, Ammecr1, Zfp839, Fam219a, Adipor1, Skic8, Sdad1, Ccna2, Snx22, Pnma8a, Timm8b, Sec16a, Kdelr3, Tiam2, Cd83, Bmal1, Myt1l, Pax5, Ark2c, Zmynd12, Mapk9, Mff, Zfp597,
Dpp4, Cyp2ab1, Uqcrc1, Nrgn, Slc38a7, Ripply1, Igf2bp1, Mme, Prkg2, Rpp38, Rab30, Sarm1, Dhps, Ubap2l, Adamtsl5, Sike1, Sox7, Dtx3, Zfp82, Ube2q2l, Cops6, Rragc, Sash1, Hira, H1f1,
Dlx6, Ints7, Pemt, Trarg1, Apip, Nlgn3, Brd9, Crmp1, Misp, Rfx2, Hunk, Tamalin, Slitrk4, Csmd2, Klhdc8a, Cyp39a1, Pate2, Lonp2, Ubr3, C2cd4d, Serpinf1, Igfbp7, Gm19345, Snrk, Ccer2,
Zbed6, Zfp971, Necab3, Efcab9, Septin8, Rin1, Ints6, Syngr1, Calm2, Trappc3, Spata18, Hoxb6, Fbxl21, Cyyr1, Zfp697, Slc35f3, Cstf1, Sorl1, Carhsp1, 5730507C01Rik, Gm9776, Tbce, Rarg, Tars3, Parvb,
Prdm4, Pogk, Rcc1, Elavl4, Dip2c, Bbs10, Carmil2, Ier5, 9130213A22Rik, Ggt7, Lemd1, Spcs2, Rufy3, Npy4r, Syt7, Mageh1, Cdh1, Hnf4a, Phldb2, Mettl17, Klc1, Caap1, Pkd1l2, Ppif, Slc43a2,
Rrm2, Slc37a3, Uqcrq, Errfi1, Tmco1, Lonrf3, Six3, Kiss1, Fam124a, Hadhb, Fsd1l, Ets1, Gm12830, Amz2, G2e3, Crtc1, Nat10, Tomm20, Slc35a4, Nox4, Ttc9c, Sox18, Cdkn2aip, Ino80b, Spdye4b,
Gm15557, Ccnd3, Hdgfl3, Cybrd1, Gkap1, Gnl2, Tnfrsf4, Cdc42, Arsg, Ccdc180, Ahsa1, Nid1, Ap5s1, Thap3, Dtwd1, Terb2, Msx3, Uqcc5, Cldn19, Nampt, Snrpe, Rasal3, Spin4, Igdcc3, Akap5,
Eif4g1, Sap30bp, Ltbp4, Dynlrb1, Man2c1, Rnf31, Prr14, Gk5, Fgf14, Rft1, Slc25a10, Fam25a, Tbr1, Ifrd2, Coq8a, Bag6, Scn4b, Prkaca, Emx2, Amn, Lhx3, Zkscan2, Kcnab1, Pabpc5, Nck2,
Ttc27, Cntrob, Cnih2, Cnot6l, Hmgxb3, Bri3bp, Ankfy1, Pard3b, Dhx37, Akt1, Sec24d, Rab6b, Creld1, Map3k21, Sf3b6, Mcam, Spaca6, Nrn1, Rab3gap2, Cyfip1, Il13, Pou2af3, Ric3, Tmem231, Mbp,
Kbtbd7, Cops7b, Apba3, Pomt2, Il21r, Zfp446, Rab1a, Rpl10a, Klhl18, Zgrf1, Arsk, Fam47e, Nktr, Nol4, Strap, Adrb2, Pacrgl, Trmu, Tmem275, Urb1, Gbx1, Fancc, Mpz, Atp8b3, Marchf10,
Zfp619, Slc7a4, Snx8, Gpt2, Fip1l1, Hinfp, Airim, Msl1, Pfkl, Henmt1, Dnpep, Spock2, Ankrd16, Ctnnbip1, Slc26a5, Phf1, Unc45a, Sirt4, Ciao2b, Zfp882, Sort1, Pcmt1, Zmynd10, Mrpl54, Gnao1,
Tex101, Ccdc172, Arhgap24, Tspan17, Crlf3, Chic2, Vamp5, Plxdc2, Fermt1, Plcg2, Bbof1, Layn, Krtap28-10, Gm11627, Snx24, Cbs, Susd3, Crim1, Gan, Prkar1a, Nrros, Carns1, Tm2d1, Arid5a, Itprip,
L3mbtl1, Sugp1, Stx11, Ttc13, Fcgrt, Paqr9, Ttll8, Slc7a7, Dtnb, Tollip, Sc5d, Zbtb12, Gm2381, Kdelr2, Zbtb16, Pgbd5, Bphl, Slc2a8, Ccar1, Krt42, Cited2, Npas4, Il6st, Rab23, Col2a1,
Kat2a, Ryr2, Nsun6, Mtmr1, Nfx1, Wdr90, Stk32a, Dyrk2, Med29, Bmp1, Gm10775, Rpl18a, Pole2, Haus8, Hyal3, Poln, Alox12e, Dcxr, Pcdhga10, Hus1b, Prss27, Map2k3, Xkr5, Rbm48, Add1,
Slc46a1, D5Ertd579e, Pcsk4, Atp23, Fut8, Tssk3, Alg13, Stxbp2, 4930523C07Rik, Tmem106c, Rims4, H2-Q6, Arhgap33, Mrpl51, Siae, Fancl, Atf4, Aff2, Mri1, Hps3, Golga5, Echdc2, Atxn2, Adrm1, Aak1,
Mrpl2, Plin2, Lims2, Mapkapk3, Eif4e, Armc7, Mbtps1, Fam32a, Clcc1, Glra1, Unc13d, Pfkp, Ift88, Btf3l4, Tc2n, Ccdc12, Socs4, Daam2, Dpys, Micos10, Cfap119, Tnpo3, Desi2, Alg14, Spmip8,
Xpo4, Cyren, Snai1, Tex15, Hnrnpc, Trip10, Cwh43, Adam10, Lpin2, Pkd2l2, Zyx, Mrps16, Usp40, Kdm1b, Polr3k, Cacna1d, Zdhhc9, Vps13a, Cisd2, Pstpip1, Tktl1, Kat6a, Gk, Plau, Yars2,
Setd5, Mtfr2, Sbno2, Synm, Izumo4, Thsd4, Pot1a, Ppp1r16a, Crocc, Eif3d, Ube2k, Msc, Atp1b2, Akap11, Spon1, Dpysl3, Rpl7a, Fbxo24, B630019K06Rik, Cog5, Tuba1b, Gpd1, Cox18, Jph2, Sstr2,
Rsph6a, Kbtbd8, Git2, Neurod1, Irs4, Phyhipl, Cox6a1, Tusc1, Sfxn1, Slc60a1, Kiaa0895, Birc5, Mrpl11, Sirt2, Alox5ap, Atp1b3, Ncoa1, Plekhf2, Garre1, Nlrx1, Dpf1, Wdr77, Macrod2, Slc2a3, Slc2a10,
Bcap29, Rngtt, Zfp949, Tom1, Gpc4, Rheb, Uhrf1, Ppme1, Sec61b, Yipf4, Wnt9a, Cln6, Zfp771, Adam22, Chek1, Mtnr1a, Pkdcc, Tmem50b, Rars1, Pfdn2, Sass6, Prmt3, Stat3, Zfp397, Csf3r,
Rufy2, Mtg2, Dnaja1, Cdk16, Surf1, Ogfod1, Rnf34, Krt33b, Myl12b, Hipk3, Frmpd1, Vdac1, Wnt3, Tomm34, Nek7, Tbc1d8, Atrip, Gse1, Nsun3, Nudcd1, Gnal, Tex10, Ldlrap1, Chac2, Vps37b,
Bacc1, Ube2f, Abhd12, Fdxr, Edrf1, Pdhb, Drc8, Hook2, Trp53rkb, Msl3, Elk1, 1810024B03Rik, Pigm, Dnah9, Marveld3, Nod2, Fzd9, Cltc, Mcidas, Ncam2, Rab11a, Bcl2l13, Rest, Sos1, Cox6c,
Clybl, Mbd6, Dgka, Plod3, Aurkaip1, Nid2, Cfap263, Htr2c, Apoo, Adamts7, Mepce, Dock8, Lamtor1, Ntan1, Ten1, Zc3hav1, Stab1, Bace1, Kifbp, Bod1l, Btaf1, Zbtb47, Gad2, Exosc4, Rbm25,
Trpv2, Ddx51, Nebl, Spag8, Tafa3, Atg12, Thnsl1, Fiz1, Ywhae, Wdr47, Kifc2, Rhno1, Anxa5, Pcnx3, Vapa, Vmac, Oxtr, Cacnb4, Abcb9, Zfp641, Cdv3, Dhrs3, Fam114a1, Itpk1, Fanca,
Otud6a, Galnt16, Ciz1, Arhgef7, Atp6v0e2, Rps23rg1, Bpi, Atg4b, Nop9, Arvcf, Mak16, Fam174c, Kansl1, Ccdc63, Usp6nl, Zfp516, Ccdc124, Nfe2l3, Spin1, Kif19b, Ptprz1, Trpv1, Efnb2, Sema3e, Apobec3,
Nop2, Ogfrl1, Acer2, Snupn, Abhd17c, Zbtb4, Khdrbs3, Aimp1, Rbm19, Tbc1d15, Ergic1, Rsu1, Pigb, Prrt3, Itga3, Hexa, B3galnt1, Efna1, Tmem9b, Cep55, Nectin2, Atp6v1b2, Plekhg2, Arpc1a, Ripk1,
Elp2, Ranbp9, Plppr5, Gal3st1, Ubap2, Golga4, Ubr1, Aip, Lims1, Ppp1r14b, Asl, Txnrd3, Map3k12, Chrdl2, Memo1, Podxl, Phf21a, Slc67a2, A930033H14Rik, Ankrd13b, Enc1, Fam120b, Mro, Cant1, Tlcd2,
Kcnip1, Myrf, Stk11ip, Fam135b, Pde4dip, Mxra8, Dync1h1, Polr2a, Osgin2, Svop, Gab2, Sanbr, Coro1c, Fggy, Dpysl2, Fam20a, Ackr2, Tubb4b, Mtrr, Smchd1, Tle6, Psmg4, Ckb, Dhrs1, 2010109A12Rik,
Selenow, Pold4, Npm2, Atg4d, Zfp64, Prokr1, Bcl11b, Unk, Srgap3, Stk4, Foxa3, Naa35, Vasp, Dbi, Tcte2, Pgm2l1, Kyat3, Plekhg6, Dhrs7, Grin2c, Ccr10, Adamts8, Abca5, Cdk5rap1, Lonrf1,
Dok7, Sult2b1, Rbm10, Kcnd2, Foxo1, Cutal, Wdr81, Kcnk7, Ebf2, Cgref1, Slc9a8, Apom, Rbms3, Slc22a16, Tceanc, Dnajc13, Fstl3, Rbbp6, Qng1, Adgrb1, Ddx6, Prkag3, Zfp335, Tiam1, Ism2,
Garem1, Glb1l2, Acot12, Cyp2r1, Otop3, Gtf2a1, Htra4, Gemin6, Slc25a33, Igfbpl1, Sst, Zhx3, Abca14, Rln3, Slc5a1, Dlst, Ndufaf3, Mien1, Myh10, Chchd2l2, Myd88, Srrm1, Cfap47, Fhod3, Foxl1,
Acss2, Fxr1, Sh2d3c, Tmem171, Maneal, Pcsk7, Tcfl5, Egfl7, Cilp2, Mfap1b, Rpl35, Rhbdd3, Hscb, Tmem135, Fbxo7, Gna11, Meaf6, Bbs5, Atpaf1, Amhr2, Tnfrsf1a, Mdga2, Plxna1, Fam169a, Mcoln1,
Rfx6, Stam2, Fbxo5, Espn, Trim15, Cidec, Capn1, Inka2, Mad2l2, Sdhd, Ephb6, Gabbr2, Sned1, Ube2i, D2hgdh, Cdh8, Uggt1, Dcdc2b, Ints5, Clptm1, Lgmn, Tpp2, Arl6ip4, Srsf2, Dolpp1,
Smu1, Esam, Cdk18, Dcaf4, Brdt, Cep57, Adam19, Emc8, Gria3, Glrb, Rhou, Nexn, Ranbp1, Hacd2, Arhgef4, Rras2, Tshr, Pde11a, Lingo3, Arhgap31, Rnft1, Myo9b, Yy2, Or2w3b, Wbp1l,
Pde10a, Cfap97, Uba52, Lpcat1, Afap1l2, Lrp1b, Rnf44, Plppr4, Slc66a3, Map3k15, Nup214, Mcee, Mrpl3, Nfkbiz, Cnih1, Itgb1bp1, Cped1, Dync2li1, Cct3, Cndp2, Pdgfc, Pkn1, Ccn3, Dact2, Ptpru,
Urah, Rab11fip4, Abcc4, Gatad2a, AU040320, Yjefn3, Ube2d1, Serpine1, Ncald, Ptpn7, Stt3b, Dcaf1, Chfr, Pigyl, Nadk, Dram2, Ncf2, Meltf, Atl1, Zfp609, Plce1, Insig1, Npc2, Acot11, Epn3,
Xrcc4, Vps33b, Usp37, Tacc1, Matcap1, Dusp22, Cecr2, Atf6b, Fbxo34, Cdc25a, Repin1, Kcnc4, Tmed8, Arrdc4, Cog6, Klhl42, Ep400, Pycr1, Rpp25l, Klf4, Fgf5, Ccdc51, Drc1, Col18a1, Plpp1,
Tex12, Asic2, Sgo1, Dock4, Eri1, Chkb, Gja5, Utp23, Tomm22, Fbxo10, Myo5c, Zfp180, Tmtc3, Bcl7b, Ppm1e, Mrs2, Dusp12, Ndufaf5, Map7d2, Cyc1, Mettl1, Rbm33, Trps1, Tsen15, Eid2,
Wdr1, Ralgps2, Col4a1, Plekha4, Mrps10, Apol8, Dapk1, Rars2, Amfr, Srp72, Slc4a2, Cnr1, Pcyt1a, Hspd1, Rack1, Ptgds, Sult5a1, Ube2n, Ldlr, H2ac1, Lratd1, Usp43, Adamts14, Trim68, Mtmr4,
Rab3b, Gnai2, Bmi1, Tram2, Stambpl1, Trmt10a, Chchd1, Coro1b, Cpt1a, Abca16, Mrpl13, Poldip2, Pabpn1, Vstm2b, Ap3m1, Ina, Mroh6, Med7, Pithd1, Dnajb3, Rabggtb, Tssk2, Decr2, Nuggc, Suz12,
Chrna4, Hnf1b, Rbm15b, Psd, Zfp658, Nr2e3, Rrp8, Atxn7, Hmox1, Nr2f6, Zfp667, Zfp820, Dgke, Tfap4, Ciao1, Harbi1, Smoc2, Pnrc2, Pnliprp2, Camk1d, Cltb, Mutyh, Prkcz, Pnn, Adam18,
Stxbp3, Cacfd1, Tpgs2, Unc93b1, Cfap54, Psma6, Rtn2, Kras, Kdsr, Ocrl, Pkp3, Upk2, Fbxl7, Tnip1, Nbeal1, Proca1, Tmem41a, Ltbp1, Dux, Adgrl3, Ints3, Cox5b-ps, Ets2, Gtpbp3, Gnb1l,
Ovol1, Smg6, Mrpl17, Zfp518a, Apcdd1, Isca2, Fancb, Ppm1f, Parl, Tmem265, C2cd3, Eif6, Pxn, Lsamp, Osbpl5, Mfap3l, Tmem51, Plek2, Bola3, Ctcf, Cdipt, Dars2, Ino80d, Gtf2h3, Rc3h2,
Sacm1l, Atad1, Zfp994, Ercc5, Aldh7a1, 4933428G20Rik, Tceal7, Tpm4, Zranb2, Msh5, B3galt5, Dcaf15, Prc1, Ktn1, Bbs7, Upf3a, Pfkfb2, Rasgrf1, Phf2, Mob2, Eea1, Elf4, Haus6, Pou4f2, Acsl6,
Htr2a, Rsph3b, Kdf1, Crhr2, Hpn, Oxct2b, Prkaa1, Fam162b, Ino80c, Cherp, Opa1, Setd2, Grb2, Dvl3, Asph, Sspn, Bace2, Dcaf8, Snrpc, Mtif2, Foxd1, Cep89, Lypd1, Pias4, Stk11,
Ttpal, Gm14137, Aamp, Mpdz, Hspa12a, Gm10447, Rap1gds1, Ankrd46, Abitram, Ppp3cb, Nphp1, Adam15, Tmem167b, Usp1, Ddit4, Etv3, Ist1, Ncor2, Noa1, Nsdhl, Slc25a40, Zfp213, Nherf2, Gin1, Ro60,
Fktn, Usf1, Trappc9, Ccdc30, Irag1, Spint5, Ndor1, Fbxl19, Arrdc1, Abcb6, Cygb, Slc7a1, Efemp2, Phf13, Sf1, Mid1ip1, Kpna4, Mucl3, A730061H03Rik, Mak, Pja1, Tmem179b, Wdr83os, Nol9, Hspa14,
Rragb, Cdkal1, Knop1, Htatsf1, Gm28041, Smad3, Vrk2, Diaph2, Dlgap4, Prpf38b, Mast3, Upp2, Rbm6, Kcnq5, Utp25, Me1, Adgre5, Six1, Rnaseh2b, Tdg, Gpam, Uba6, Tcea1, Ptger3, Greb1l,
Dusp3, Zdhhc19, Majin, Lsm5, Atp5f1e, Psmc1, Bcl7c, Wwc2, Ldhd, Slc12a3, Ap5m1, Etfb, Blzf1, Gm3625, Gabrg3, Grid2, Angptl4, Palm, Bhlhe40, Pcdh9, Gnmt, Tmem178b, Mrpl33, Lama3, Gm10549,
Fzd1, Zbtb24, Ano6, Ptbp1, Hmg20b, Tomm7, Dpm3, Poc1a, Dmrtc2, Mtrex, Prxl2a, Mccc2, Armc8, Troap, Cdx1, Klf5, Ndel1, Kcnq4, Mtarc2, Zmym2, Spaca1, Cfap20dc, Rell2, Aldh1l2, Smim19,
Cnpy1, Bmp8b, Dhx35, Slc49a4, Cblb, Ttll9, Duxf3, Trim28, Zglp1, Zfp976, Cask, Nup153, Nr2c1, Zfx, Arc, Ecrg4, Dusp7, Cyp20a1, Ints4, Ubqln1, Hdhd5, Dnajc7, Snx16, Vmp1, Epo,
Pank4, Tsnax, Tgoln1, Haghl, Emb, Tbc1d9b, Gfpt1, Bcar3, Ctc1, Commd6, Tmem271rt, Zfp628, Coasy, Fam184a, Txnrd2, Ptgfrn, Crem, Tada3, Rhot1, Mrpl50, Disp2, Psma1, Rbks, Thrap3, Acad8,
Zfp69, Zfp652, Ppil2, Gab3, Rnf138, Dhrs4, Ighmbp2, Pa2g4, Gpbp1, Slc39a11, Ccdc186, Ttpa, Ext2, Lingo1, Upf3b, Oat, Ptcd2, Fignl1, Rsbn1, Dcun1d3, Tnfrsf13c, Vopp1, Atp2b1, Ralbp1, Tmem163,
Rps7, Bicc1, F2r, Batf3, Iah1, C2cd4c, Rps25, Slc5a5, Slc39a8, Chpf, Rnf128, Zfp827, Peak1, Vps35l, Mmgt2, Ccdc86, Cdkn2c, Rasl2-9, Sack1e, Vash2, Sapcd2, Slc17a7, Wipi1, Zfyve28, Gm28036,
Frmd6, Rfc1, Eloa, Sec14l2, Rassf1, Pik3ap1, Mea1, Lrrn1, Proser1, Sesn3, Zc3h10, Prkce, Arl14ep, Myo1d, Zmym3, Fgr, Immp2l, Exoc8, Cimap1b, Nit1, F7, Pi16, Krtap10-31, Tyms, Ttc39a,
Bcorl1, Cul7, Sepsecs, Olfm2, Rb1, Hras, Ly6g6e, Abracl, Esd, Gde1, Tldc2, Nrip2, Tbkbp1, Gm10699, Lyrm1, Zfp292, Elavl1, Vars2, Ccdc47, Epb41l2, Lrp4, Las1l, BC034090, Tspan18, Arhgef16,
Pcsk1n, Rdh14, Slc17a5, Cdc45, Lrfn3, Leprotl1, Ascl5, Ccdc117, Tsc22d2, Pde4c, Psmd8, Flrt1, Slc4a3, Senp6, Ttc4, Zcchc14, Mims1, Col11a2, Tmprss12, Rgs3, Anln, Hace1, Vma21, Dazap2, Fam216a,
Mfsd6l, Lrrc2, Ripor3, Cpe, Plxnd1, Mre11a, Sh2d5, Nccrp1, Rcl1, Cyb561, Dzip3, L2hgdh, Atp6v1e2, AW554918, Herc1, Dusp9, Zfp383, Map3k20, Zcchc8, Gtf2h5, Slc6a17, Plxna4, Abat, Itga7, Dennd5a,
Tnfrsf9, Gys1, Stx2, Gnpnat1, Ube2e2, Stac2, Ccbe1, Ulk4, Abhd8, Zfp87, P2rx2, Acacb, Prr36, Exosc7, Ralgps1, Stk10, Lyrm9, Rif1, Tuba8, Csrp1, Nemp2, Ralb, Ctu2, Dlgap3, Sox11,
Cdc26, Ddrgk1, Trpm4, Irf3, Fbln7, Pxmp2, Tbl1x, Hmgn3, Commd1, Ttc33, Sod2, Tsc22d4, Ca9, Fbxo42, Cript, Zfp788, Ddah1, Tcerg1l, Zfp629, Elfn1, Asap2, Slx9, Tmem238, Bdp1, Asb8,
Slc12a9, Msrb2, Dnmt3b, Paxx, Trim62, Atosb, Slc7a2, Nos1, Trir, Padi2, Rabep1, Setx, Dhx8, Zfp512b, Rnf139, Gm28051, Cox7a2, Dbndd2, Wnt6, Katnip, Dapp1, Ccdc85c, Dhx15, Rcbtb1, Tmem123,
Topors, Uap1, Mettl9, Gss, Mef2c, Wdpcp, Usf2, Cyp4f39, Rtbdn, Dhrs13, Nfat5, Mmp23, Mdp1, Mapk3, Tcf15, Dusp1, Bora, Gpank1, Osgin1, Exoc2, Commd2, Alpk3, Zfp691, Fam228a, Oasl1,
Gprc5a, Chrnb2, Gucy1b2, Bcat1, Prorsd1, Tmem240, Fam151b, Atp6ap2, Tmem63b, Fermt2, Snx15, Mapk4, Rad18, Pkig, Dpp9, Nfkbil1, Map3k8, Zfp568, Sez6l, Kcnh6, Fbxw17, Gpr4, Nudt18, Nell1, Trim36,
Rpl38, Enkur, Rtn4rl1, Arsa, Usp48, Gtsf1, Iqch, Pdap1, Sin3a, Lamb2, Rprml, Txnrd1, Kif23, Pmaip1, Cic, Coq5, Zkscan3, Castor1, 8030474K03Rik, Rora, Cbll1, Snx18, Bet1, Rnd2, Mettl4,
Tbx20, Tfdp1, Macroh2a2, Clcn5, Dync2i1, Myo7a, Patj, Sh2d6, Grk3, Zfp418, Mpdu1, Cnnm1, Rftn1, Comp, Cish, Mdfi, Romo1, Tbp, Gm3468, Chid1, Rasl10b, Mfap4, Nppa, Lnx2, Lrrfip2,
Nol3, Snx3, Polr3h, Emg1, Ppp1r1a, Zfand2b, H2ac15, Odr4, Pianp, Hapln4, Cftr, Acsf2, Sugt1, Lactb2, Fbln5, Ampd2, Mad2l1bp, Gabrq, Rasl11b, Micall2, Arcn1, Cacng2, Qser1, Pkp1, Pkmyt1,
Gab1, Etv5, Atl2, Nek5, Usp31, Fgd6, Epha1, Pecam1, Eif5a2, Ccnt2, Shisal2a, Evx1, Col12a1, Tigd2, Uba1, Cd164, Exosc8, Mafb, Tktl2, Kpna3, Cracd, Myh7b, Slc22a21, Ccdc18, Fam228b,
Smarcc2, Llgl2, Txndc16, Eif4ebp2, Slc12a2, Barx2, Fbxl12, Doc2b, C1d, Usp28, Zbtb39, Cdk2ap1, Mamstr, Psmb9, Bcl2l2, Smarcd2, Arl4c, Ice2, Cdh4, H2ac7, Fbxo30, Arhgef19, Hcfc1, Fbxo4, Nt5e

Transcription factor: Dppa4 (developmental pluripotency associated 4)
